Organism: Homo sapiens
Source: Enrichr library GTEx Tissues V8 2023
Set type: genes expressed above or below average in a tissue or tissue sample
Resource: https://gtexportal.org/home/

Up-regulated or higher (48):
- ADCY5 (adenylate cyclase 5)
- ANKS1A (ankyrin repeat and sterile alpha motif domain containing 1A)
- ANTXR2 (ANTXR cell adhesion molecule 2)
- BTC (betacellulin)
- C1QTNF3 (C1q and TNF related 3)
- CACNA1H (calcium voltage-gated channel subunit alpha1 H)
- CACNB2 (calcium voltage-gated channel auxiliary subunit beta 2)
- CHRM3 (cholinergic receptor muscarinic 3)
- COL4A5 (collagen type IV alpha 5 chain)
- COL4A6 (collagen type IV alpha 6 chain)
- CYSLTR1 (cysteinyl leukotriene receptor 1)
- DEFB124 (defensin beta 124)
- DENND2A (DENN domain containing 2A)
- DHX35 (DEAH-box helicase 35)
- EML1 (EMAP like 1)
- ERVFRD-1 (endogenous retrovirus group FRD member 1, envelope)
- FGL2 (fibrinogen like 2)
- FOXF1 (forkhead box F1)
- FOXF2 (forkhead box F2)
- FOXP1 (forkhead box P1)
- HOXA3 (homeobox A3)
- HOXA4 (homeobox A4)
- HOXB2 (homeobox B2)
- HOXB3 (homeobox B3)
- HOXB4 (homeobox B4)
- HPSE2 (heparanase 2 (inactive))
- KCNMB1 (potassium calcium-activated channel subfamily M regulatory beta subunit 1)
- KCNQ4 (potassium voltage-gated channel subfamily Q member 4)
- MAS1L (MAS1 proto-oncogene like, G protein-coupled receptor)
- MEIS1 (Meis homeobox 1)
- MRGPRF (MAS related GPR family member F)
- MS4A2 (membrane spanning 4-domains A2)
- MYH11 (myosin heavy chain 11)
- MYOC (myocilin)
- NKX6-1 (NK6 homeobox 1)
- NRP2 (neuropilin 2)
- NTN1 (netrin 1)
- P2RX2 (purinergic receptor P2X 2)
- PPP1R12C (protein phosphatase 1 regulatory subunit 12C)
- RBPMS (RNA binding protein, mRNA processing factor)
- RGMB (repulsive guidance molecule BMP co-receptor b)
- RSPO3 (R-spondin 3)
- SEMA3A (semaphorin 3A)
- SEMA3E (semaphorin 3E)
- SIGLEC6 (sialic acid binding Ig like lectin 6)
- SMTN (smoothelin)
- SYNM (synemin)
- WLS (Wnt ligand secretion mediator)

Gene list: Esophagus - Gastroesophageal Junction Male 50-59
